Ganoderma australe: curated Gene Ontology annotations
Source: UniProt-GOA
Evidence codes: IDA direct assay

extracellular region (cellular component, GO:0005576)
- C0HLV7 (Laccase): located in, IDA PMID:34467865

hydroquinone:oxygen oxidoreductase activity (molecular function, GO:0052716)
- C0HLV7: enables, IDA PMID:34467865
